# NHLH1 (nescient helix-loop-helix 1)

Organism: Homo sapiens
Source: ChEA3 tissue library, pancreas
Content: genes co-expressed with the factor in samples of this tissue

Co-expressed genes (300):
SOX3, NEUROD4, HES5, UNCX, FGFBP3, POU3F2, DBX1, RFX4, SOX1, HOXD4, POU3F4, HOXD3, POU3F3, DPYSL5, CRB2, NCAN, HOXD1, AC009336.19, FAM181A, GSX2, VANGL2, MSI1, CASKIN1, LRRC4B, PAX3,
GNG3, NEFL, CAMKV, IGDCC3, CELSR2, SEMA5B, TLCD3B, LHX5, RCOR2, SALL1, FAM171A2, PHF21B, SLC6A5, NELL1, CNTFR, NELL2, PCDH19, NEUROG1, STMN4, ZMYM3, CNTN2, FNDC5, MEX3B, CBARP, TUBB2B,
LLGL1, SOX2, CDKN1C, C2orf69P3, NDNF, CRABP1, BRSK2, C2CD4C, P2RX3, GFRA1, TMEM240, SDK2, GPR50, BHLHE23, RPRM, ZNF764, LRCH2, ADGRB2, BRSK1, GAREM2, LCN9, RTN4RL2, SCRT2, HOXC4, RHBDL3,
LBX1, AC138647.1, NHLH2, MARCKS, DBX2, NRARP, BCAM, JPH3, WSB1, OTP, FAM131B, GFRA3, RP11-325K19.6, FGF11, TMA16P2, NKAIN1, SCT, SP8, MPPED1, DCX, OR5M3, SLIT1, SOX21, BTG2, TFAP2B,
COX5AP2, RP11-216N14.5, HOXA4, ELFN1, SYNGR3, NEUROG2, HOXC5, ARID3A, AC133551.1, MEGF10, PPP2R3B, IRF2BPL, SOX11, CECR2, IGFBP2, RP11-364B14.3, MTND5P23, FLRT1, PPIAL4C, NPAS4, TESMIN, TLX3, RP11-302B13.1, NMNAT1P1, C1orf141,
SAXO4, RP11-115M14.1, C17orf107, ELAVL2, GPC2, IGF2, PNMA3, NFRKB, APC2, CERS1, HOXB1, MRPS21P1, RP11-700P18.2, CTD-2139B15.1, HSPE1P2, ALG1L9P, NDUFS5P3, CBX3P8, TMEM178A, RP11-363H12.1, RP11-16E18.1, RP5-1065J22.4, RPL12P6, EEF1GP4, RPL13AP,
CTD-2086L14.1, OR10AE3P, GOLGA2P10, AC096649.1, AP000889.2, NRXN3, IGBP1P1, SERPINF2, ATOH7, ZIC1, RP11-69M1.4, RP11-112J1.1, CIR1P3, OR7E37P, PROC, RP11-195C7.2, H3-5, SMTNL2, RP11-609L23.2, GALNT16, FRMD8P1, COX8C, RPS15AP40, RP11-809H16.3, RP11-333A23.2,
RP11-132G19.3, HIGD1AP8, RPS15AP24, EIF4A1P13, RPL21P116, TP53TG3F, RP11-1042B17.2, RPL13P2, RP11-439A17.5, MS4A13, RPS2P52, EFNB3, RFESDP1, RPEL1, RP11-277B15.1, RP1-144C9.2, ARX, RPS2P24, RP11-366I13.3, HAPLN2, RP4-575N6.2, FGD1, RP11-227H15.7, MED28P8, RPL11P5,
RP5-961K14.1, RP11-97O12.3, RP11-429A20.2, RDH12, SPTLC1P4, RAB42P1, RP11-401F2.2, EIF4A1P3, EI24P1, RPL29P28, CTD-2028E8.1, NDST4, RPL13P, RP11-158I9.1, RPL27AP, AC007389.2, ELOCP31, OR7E111P, RPL17P40, OR4C1P, RP11-730A19.7, DUTP5, RP11-113K21.1, FHP1, RP11-108B14.4,
SOX12, KDM6B, RP11-151H2.3, RP11-270L13.1, RP11-234N17.1, TIGD3, RP11-1O7.1, RP11-793K1.1, ELOCP3, EGR1, IGDCC4, ARL6IP1P2, VDAC1P4, RP11-815I9.3, RPL35P1, HMGN2P40, RPS7P2, PPP1R2P10, HES1, CFAP276, SPSB4, RPLP1P13, CTD-2014N11.1, RPL36AP21, RP11-326E7.1,
RBMY2FP, CH17-125A10.1, CCDC70, GS1-388B5.4, AC013267.1, GRPEL2P2, RPL34P1, OR7E106P, RP1-140K8.2, RP11-81A1.3, RP11-306I1.1, AP000797.1, RP11-119H12.1, GAL3ST3, RP13-824C8.2, AC007551.2, RP11-254G11.1, RP11-671E7.1, PTPRS, SERBP1P4, MTATP6P13, RP1-290I10.2, RP11-234B24.5, HMGB3P1, AC005363.9,
PPP1R1AP1, RP11-214K3.25, RPL6P25, AC007562.1, RP11-466F5.3, AP000797.2, RP11-578F21.3, NRL, AC136612.1, TUBB4BP3, CTD-2182N23.1, NXT1P1, RP11-16L9.1, RP11-366M4.17, NACAP7, RPL22P11, FAM53C, FOXI3, NACAP5, RP11-434J24.2, RP11-401E9.3, RP11-58A11.2, RP11-159H3.1, NLGN2, RPL13P6
